Gene set: Chronic Periodontitis
Species: Homo sapiens
Database: Harmonizome dataset HuGE Navigator Gene-Phenotype Associations
Set type: phenotype
Association: gene-phenotype associations by automated GWAS curation
Measurement: genetic association by text-mining

Genes (99):
- ACE (angiotensin I converting enzyme)
- ADGRE1 (adhesion G protein-coupled receptor E1)
- AGT (angiotensinogen)
- AGTR1 (angiotensin II receptor type 1)
- BRAF (B-Raf proto-oncogene, serine/threonine kinase)
- C5 (complement C5)
- CAMTA1 (calmodulin binding transcription activator 1)
- CD14 (CD14 molecule)
- CD28 (CD28 molecule)
- CDH2 (cadherin 2)
- CDKN2B-AS1 (CDKN2B and CDKN2A antisense cis and trans regulatory RNA 1)
- CRP (C-reactive protein)
- CTLA4 (cytotoxic T-lymphocyte associated protein 4)
- CXCL8 (C-X-C motif chemokine ligand 8)
- CXCR1 (C-X-C motif chemokine receptor 1)
- DEFB1 (defensin beta 1)
- DEFB104B (defensin beta 104B)
- ESR1 (estrogen receptor 1)
- ESR2 (estrogen receptor 2)
- FBXO38 (F-box protein 38)
- FCAR (Fc alpha receptor)
- FCGR2A (Fc gamma receptor IIa)
- FCGR2B (Fc gamma receptor IIb)
- FCGR2C (Fc gamma receptor IIc (gene/pseudogene))
- FCGR3A (Fc gamma receptor IIIa)
- FCGR3B (Fc gamma receptor IIIb)
- FGB (fibrinogen beta chain)
- FHOD3 (formin homology 2 domain containing 3)
- FPR1 (formyl peptide receptor 1)
- GVINP1 (GTPase, very large interferon inducible pseudogene 1)
- HAS2 (hyaluronan synthase 2)
- HCN2 (hyperpolarization activated cyclic nucleotide gated potassium and sodium channel 2)
- HLA-B (major histocompatibility complex, class I, B)
- HLA-DQB1 (major histocompatibility complex, class II, DQ beta 1)
- HLA-DRB1 (major histocompatibility complex, class II, DR beta 1)
- HP (haptoglobin)
- HSP90AB2P (heat shock protein 90 alpha family class B member 2, pseudogene)
- IFIH1 (interferon induced with helicase C domain 1)
- IFNG (interferon gamma)
- IKBKE (inhibitor of nuclear factor kappa B kinase subunit epsilon)
- IL10 (interleukin 10)
- IL12A (interleukin 12A)
- IL12B (interleukin 12B)
- IL13 (interleukin 13)
- IL17A (interleukin 17A)
- IL17F (interleukin 17F)
- IL17RA (interleukin 17 receptor A)
- IL18 (interleukin 18)
- IL1A (interleukin 1 alpha)
- IL1B (interleukin 1 beta)
- IL1R1 (interleukin 1 receptor type 1)
- IL1RN (interleukin 1 receptor antagonist)
- IL2 (interleukin 2)
- IL33 (interleukin 33)
- IL4 (interleukin 4)
- IL6 (interleukin 6)
- KCNK1 (potassium two pore domain channel subfamily K member 1)
- LAMA2 (laminin subunit alpha 2)
- LOC100506172
- LTF (lactotransferrin)
- MBL2 (mannose binding lectin 2)
- MICB (MHC class I polypeptide-related sequence B)
- MMP1 (matrix metallopeptidase 1)
- MMP13 (matrix metallopeptidase 13)
- MMP3 (matrix metallopeptidase 3)
- MMP8 (matrix metallopeptidase 8)
- MMP9 (matrix metallopeptidase 9)
- MPO (myeloperoxidase)
- MUC7 (mucin 7, secreted)
- NCR2 (natural cytotoxicity triggering receptor 2)
- NIN (ninein)
- NPY (neuropeptide Y)
- NR1I2 (nuclear receptor subfamily 1 group I member 2)
- NUAK1 (NUAK family kinase 1)
- OSBPL10 (oxysterol binding protein like 10)
- PTGS2 (prostaglandin-endoperoxide synthase 2)
- RUNX2 (RUNX family transcription factor 2)
- SEL1L (SEL1L adaptor subunit of SYVN1 ubiquitin ligase)
- SELE (selectin E)
- SOS2 (SOS Ras/Rho guanine nucleotide exchange factor 2)
- STAT1 (signal transducer and activator of transcription 1)
- TANK (TRAF family member associated NFKB activator)
- TGFB1 (transforming growth factor beta 1)
- TIMP1 (TIMP metallopeptidase inhibitor 1)
- TLR2 (toll like receptor 2)
- TLR4 (toll like receptor 4)
- TLR9 (toll like receptor 9)
- TNF (tumor necrosis factor)
- TNFRSF10C (TNF receptor superfamily member 10c)
- TNFRSF11B (TNF receptor superfamily member 11b)
- TNFRSF1A (TNF receptor superfamily member 1A)
- TNFRSF1B (TNF receptor superfamily member 1B)
- TNFSF11 (TNF superfamily member 11)
- TRPS1 (transcriptional repressor GATA binding 1)
- UHRF2 (ubiquitin like with PHD and ring finger domains 2)
- VAMP3 (vesicle associated membrane protein 3)
- VDR (vitamin D receptor)
- VEGFA (vascular endothelial growth factor A)
- WNT5A (Wnt family member 5A)
